Relations of Homo sapiens PIP5K1C in MSigDB transcription factor motif sets, through Pathway Commons

PIP5K1C has its expression controlled by HSF1.